TPRN (Homo sapiens): relations recorded in curated interaction databases

TPRN interacts with ACTB (IntAct/BioGRID) [PMID 26496610]; ANLN (IntAct/BioGRID) [PMID 26496610, 31586073]; CAMK2D (IntAct/BioGRID) [PMID 28514442, 33961781]; CAPZA2 (IntAct/BioGRID) [PMID 26496610]; CFTR (IntAct) [PMID 31324722]; CHMP4C (BioGRID) [PMID 31586073]; CIT (BioGRID) [PMID 31586073]; CLIC1 (BIND/IntAct/BioGRID) [PMID 14667819, 28514442, 32296183, 33961781]; CLIC2 (IntAct/BioGRID) [PMID 32296183, 33961781]; CLIC4 (IntAct/BioGRID) [PMID 26186194, 28514442, 32296183, 33961781]; CLIC5 (IntAct/BioGRID) [PMID 26186194, 28514442, 32296183, 33961781]; DBN1 (IntAct/BioGRID) [PMID 26496610]; DDX39A (BioGRID) [PMID 32393512]; ECT2 (BioGRID) [PMID 31586073]; EPS8 (BioGRID) [PMID 21988832]; ESR2 (BioGRID) [PMID 29509190]; FLNA (IntAct/BioGRID) [PMID 26496610]; FTL (BioGRID) [PMID 33961781]; IQGAP1 (IntAct/BioGRID) [PMID 26496610]; KIF14 (BioGRID) [PMID 31586073]; KLHL9 (BioGRID) [PMID 33961781]; LIMA1 (IntAct/BioGRID) [PMID 26496610]; MAPRE1 (IntAct/BioGRID) [PMID 26496610]; MYC (BioGRID) [PMID 35013218]; MYH9 (IntAct/BioGRID) [PMID 26496610].
TPRN interacts with MYO15B (BioGRID) [PMID 32296183]; MYO18A (IntAct/BioGRID) [PMID 26496610]; MYO19 (IntAct/BioGRID) [PMID 26496610]; MYO1C (IntAct/BioGRID) [PMID 26496610]; MYO5C (IntAct/BioGRID) [PMID 26496610]; MYO7A (IntAct) [PMID 15590698]; NUPR1 (BioGRID) [PMID 32780723]; OGFOD1 (BioGRID) [PMID 33961781]; PDLIM7 (IntAct/BioGRID) [PMID 26496610]; PIPSL (BioGRID) [PMID 33961781]; PPP1CA (IntAct/BioGRID/HPRD) [PMID 15231748, 22321011, 26186194, 27880917, 28330616, 28514442 and 3 more]; PPP1CB (IntAct/BioGRID) [PMID 26496610, 28514442, 33961781]; PPP1CC (IntAct/BioGRID) [PMID 21382349, 23080069, 24366813, 26186194, 27880917, 28514442 and 3 more]; PPP1R2 (BioGRID) [PMID 33961781]; PPP1R3A (BioGRID) [PMID 24366813]; PRNP (BioGRID) [PMID 36543142]; QRICH1 (BioGRID) [PMID 33961781]; SMARCA2 (BioGRID) [PMID 31753913]; SYNPO (IntAct/BioGRID) [PMID 26496610]; TFDP2 (BioGRID) [PMID 33961781]; TLR9 (BioGRID) [PMID 30277474]; WHRN (IntAct/BioGRID) [PMID 32296183]; ZBTB18 (IntAct) [PMID 35800763]; ZNF585A (BioGRID) [PMID 26496610]; ZRANB1 (BioGRID) [PMID 35944360].